Organism: Mus musculus
Source: Alliance of Genome Resources curated wild-type expression
Aspect: anatomical structure

Genes expressed here (37):
- Apcdd1 (adenomatosis polyposis coli down-regulated 1): (TS21, RNA in situ)
- Col17a1 (collagen, type XVII, alpha 1): (TS21, RNA in situ)
- Col19a1 (collagen, type XIX, alpha 1): (TS21, RNA in situ)
- Cpm (carboxypeptidase M): (TS21, RNA in situ)
- Cxcl14 (C-X-C motif chemokine ligand 14): (TS21, RNA in situ)
- D930002L09Rik (RIKEN cDNA D930002L09 gene): (TS21, RNA in situ)
- Dkk1 (dickkopf WNT signaling pathway inhibitor 1): (TS21, RNA in situ)
- Dlx1 (distal-less homeobox 1): (TS21, RNA in situ)
- Dlx5 (distal-less homeobox 5): (TS21, RNA in situ)
- Dlx6os1 (distal-less homeobox 6, opposite strand 1): (TS21, RNA in situ)
- Dlx6os3 (distal-less homeobox 6, opposite strand 3): (TS21, RNA in situ)
- Dsc3 (desmocollin 3): (TS21, RNA in situ)
- Efna1 (ephrin A1): (TS21, RNA in situ)
- Frzb (frizzled-related protein): (TS21, RNA in situ)
- Gja1 (gap junction protein, alpha 1): (TS21, RNA in situ)
- Gjb2 (gap junction protein, beta 2): (TS21, RNA in situ)
- Hs3st3b1 (heparan sulfate (glucosamine) 3-O-sulfotransferase 3B1): (TS21, RNA in situ)
- Igfbp2 (insulin-like growth factor binding protein 2): (TS21, RNA in situ)
- Irs4 (insulin receptor substrate 4): (TS21, RNA in situ)
- Kcnab1 (potassium voltage-gated channel, shaker-related subfamily, beta member 1): (TS21, RNA in situ)
- Krt5 (keratin 5): (TS21, RNA in situ)
- Lef1 (lymphoid enhancer binding factor 1): (TS21, RNA in situ)
- Msx1 (msh homeobox 1): (TS21, RNA in situ)
- Msx2 (msh homeobox 2): (TS21, RNA in situ)
- Mup11 (major urinary protein 11): (TS21, RNA in situ)
- Prdm1 (PR domain containing 1, with ZNF domain): (TS21, RNA in situ)
- Ptgfr (prostaglandin F receptor): (TS21, RNA in situ)
- Serpinb3b (serine (or cysteine) peptidase inhibitor, clade B (ovalbumin), member 3B): (TS21, RNA in situ)
- Smoc2 (SPARC related modular calcium binding 2): (TS21, RNA in situ)
- Sostdc1 (sclerostin domain containing 1): (TS21, RNA in situ)
- Syt13 (synaptotagmin XIII): (TS21, RNA in situ)
- Tfap2b (transcription factor AP-2 beta): (TS21, RNA in situ)
- Tfap2c (transcription factor AP-2, gamma): (TS21, RNA in situ)
- Trpm1 (transient receptor potential cation channel, subfamily M, member 1): (TS21, RNA in situ)
- Wif1 (Wnt inhibitory factor 1): (TS21, RNA in situ)
- Wnt5a (WNT family member 5A): (TS21, RNA in situ)
- Wnt7a (WNT family member 7A): (TS21, RNA in situ)

Structure: distal genital tubercle of male
Identifier: EMAPA:29205
Parent terms: is a distal genital tubercle; part of genital tubercle of male
Child terms with annotated genes: mesenchyme of distal genital tubercle of male (20); skin of distal genital tubercle of male (12)
